Organism: Dictyostelium discoideum
Source: Gene Ontology annotations
Aspect: molecular function
Evidence codes: IBA biological aspect of ancestor

Genes annotated directly: enables, IBA (7):
- DDB_G0268158 (PHD zinc finger-containing protein)
- DDB_G0270170 (BRD family protein kinase)
- DDB_G0275737 (hypothetical protein)
- DDB_G0282409 (BRD group protein)
- DDB_G0283859 (BRD group protein)
- DDB_G0293800 (BRD family protein kinase)
- wdr5 (WD40 repeat-containing protein)

Further genes annotated to more specific terms (4):
DDB_G0283749 DDB_G0272054 DDB_G0286539 DDB_G0284153

GO term: histone reader activity
A chromatin adaptor activity that brings together a protein and a specific form of histone, either modified by a post-translational modification, or the unmodified form. Histone readers have roles in many processes, including in centromere function or in modulating the accessibility of cis-regulatory regions to the transcription machinery.
Identifier: GO:0140566
Synonyms: histone reader
Parent terms: is a chromatin-protein adaptor activity
Child terms with annotated genes: histone H3 reader activity (1); histone H4 reader activity (3)
